# PMC5485630-ijbsv13p0748s3.xls-Supplementary Table 3-Supplementary Table 3 PRKD3 Regualted Phoshoproteins Phosphopeptides And Phosphosites PRKD3

Organism: Homo sapiens
Source: Enrichr library Rummagene kinases
Set type: gene sets mined from supplementary tables of open-access papers
Resource: https://rummagene.com/

Genes (520):
USP15, VASP, ATG16L2, CREB3L3, ADAMTS18, NAV1, VPS13C, YTHDF1, REPS1, MYBL2, MVB12B, RASAL3, ABCC4, CHD4, OSBPL11, PRKAG2, PFKFB3, COL15A1, GPALPP1, MAD1L1, KIF13B, PHC3, FAF1, ALDOA, EEF1D,
CMTR1, SFPQ, NR2C1, EIF4B, ABCC5, UNCX, STMN1, HSP90AB1, VPS50, HNRNPA0, PRCC, NSD2, MOB1A, PRPSAP2, DIDO1, EML4, VGLL4, FNBP4, MED24, CLSPN, FMNL1, TOP2B, EDC3, N4BP3, BCLAF1,
ENGASE, ATE1, RAB44, MYO1E, RABEP2, MAP4, PTPN12, TRIM28, SERBP1, ZC3H11A, NCBP3, BMP2K, SEC16A, HP1BP3, KIF3C, HTATSF1, MCM2, MAP3K20, RANBP3, EXOSC1, PRDM10, EGLN1, NIFK, LMNB2, ARHGAP12,
NLRP12, EIF5B, EPS15, KBTBD11, IRS4, SPTBN4, ARHGEF7, RPL26L1, NUP93, SMARCE1, CBL, CDC73, TOMM22, ST13, UNC45A, SSBP3, ZNF267, CCT3, MAP7D1, SRGAP1, MDC1, SUV39H1, PRORP, FAM169A, RAI14,
HSP90AB3P, CLASP1, H1-5, ARHGAP17, HOMER3, MAP1B, SCAF8, ASCC2, CEP43, USP34, RPRD2, CRTC2, SP3, PPP1R7, CREB1, MORC3, ARL2BP, CHD9, USO1, NUCKS1, ZC3H11B, RAD18, GATAD2A, HNRNPH1, CDCA7,
NIPBL, UBXN4, ABCF1, KIDINS220, NOL9, CDK12, UIMC1, CERT1, NUP98, TTN, U2SURP, KIF1B, HSPB1, MKI67, RBM25, COPE, TCEA1, ATP2B1, PRKCE, SDAD1, H1-3, HEATR1, RSL1D1, CLIP1, SIN3A,
OTUD4, ZC3H4, DLG1, KIF5B, EIF3CL, MAVS, PLEC, RAD21, LRWD1, NOP2, MPZL1, NUMA1, MAP9, WBP11, PRKCB, F8, VDAC1, REST, CDC42EP1, ACTB, PSMD1, MARCKS, CCDC43, RRM2, RAVER1,
PDIA6, CTDSPL2, BRAF, MYCBP2, ARHGEF2, WRAP53, TMPO, ARHGAP35, IWS1, VIM, MECP2, NASP, THRAP3, PGAM1, CBLL1, FGD5, RBBP5, PDE3B, SF3A1, API5, TOR1AIP1, PDS5B, KCNAB2, NES, STK10,
DCTN4, FXR2, ERCC5, DENND4A, SEC62, ATP1A1, KDR, NUP188, DSN1, CENPF, MPP1, PPFIA1, COX4I1, BCKDHA, APLP1, CBLL2, BOP1, UBAP2L, SNUPN, RAD50, PLCD1, OSBP, PSMB9, ST13P5, MED1,
DNAJC12, STK26, PELI2, HNRNPCL1, TAF6L, MCM7, TNIK, SUZ12, TRMT10A, RBL1, BET1, SAP30BP, MATR3, GTF2I, LARP1, CHTOP, WDR87, CCNK, SETD2, PGAM4, ADSL, SMC3, TBCB, MRS2, C2CD5,
USP47, GALK2, IRF2BP1, KMT2C, RPL24, SQSTM1, HUWE1, PPP1R12C, PSMD2, MPHOSPH8, LIG4, HNRNPA1, EPRS1, RAB11FIP2, SLK, SF3B2, RAF1, BOD1L1, ST13P4, CTPS2, EIF4G1, N4BP1, FAP, CDK17, ZC3H13,
BIRC6, ZC3H18, BAG2, RANBP2, PTGES3, MEF2D, HNRNPA1L2, CTNND1, SLC1A3, PRRC2C, DDX41, TJP2, EIF1AD, IQGAP3, PSMD4, CCDC9, KMT2A, SAMD10, NOP14, MTA1, GATAD2B, MICALL2, GPS1, NUFIP2, ATR,
RCSD1, DBNL, TANC2, NUCLEOLIN, AP3B1, ADAR, GIGYF2, SMARCAD1, MACROH2A1, MAPT, RBM14, IQCB1, DENND4C, SNW1, PBDC1, CAMSAP3, PPP4R1, DDX5, CORO7, LAS1L, AIMP1, HNRNPM, KCNMA1, CAAP1, BAZ1B,
ACTR5, ALS2, VCPIP1, SMC4, WAPL, TLE3, ACOX2, QSER1, TUBA1A, ARAP1, FRA10AC1, GIT2, RREB1, DDX21, NOL8, CHERP, HSPH1, NSMCE1, TERF2, AGAP2, POGZ, MARK3, SRRM2, CHAF1B, TPR,
SLC25A32, EI24, L3MBTL3, CDK13, SAMHD1, KCNAB1, MAGED2, IRF2BP2, SRRM1, IRF2BPL, LRRFIP2, GTF3C1, USP39, ATF7IP, KDM3B, SPTBN1, BRCA1, USP8, UBR5, HBS1L, STAG2, CALU, RRP12, TOP2A, CAT,
TRAPPC12, FASN, PRKCSH, PABIR2, TAF2, SON, ZNF318, STK25, SH3BP1, RB1, XRCC5, PCNP, SYDE1, NCOR2, DOCK7, CIB1, HNRNPC, HS3ST2, TCOF1, SRRT, TPX2, GTF2F1, ACIN1, CHAMP1, NCOA7,
RBM14-RBM4, GSTCD, TUBB2B, TRAPPC9, SBNO1, TFAP4, ABCE1, NEXN, CUX1, TSSC4, GPSM1, HNRNPCL2, GMIP, NCAN, HIRIP3, PRKAR2A, SNN, RERE, ZNF609, HMGB1, ZEB2, DCUN1D5, CCDC82, SGTB, BCL7C,
EMD, HSPD1, OTUD5, FAT4, ST6GALNAC3, FLCN, WNK1, SUPT5H, WDHD1, RER1, CDC42BPB, MICAL2, LBR, EIF3C, PSTPIP1, AHCTF1, ALYREF, USP14, LMNB1, RLBP1, TUBB4B, HECW1, PRDX4, CSNK1D, SCAF4,
SACK1B, ETF1, CDK7, CNOT12, DEPDC5, ATRN, HNRNPA3, CIRBP, CDC42EP4, MBNL1, MYO1F, ARID1B, CAVIN2, FLNA, MCM6, ARHGAP45, PNN, DNMT1, KCNH1, RPL26, G3BP1, PAXBP1, FIP1L1, METAP2, PTPN7,
MCMBP, PPHLN1, LEO1, RAP1GAP, PHKA1, UFD1, CNOT3, YBX1, PARD6B, HNRNPA2B1, SMCR8, BIN2, GOLGA4, MYBBP1A, LEMD3, HNRNPA1L3, CASP8AP2, PIKFYVE, AHNAK, CEP170, CSRP3, NELFB, PRMT6, SAFB2, IPO5,
LUZP1, HMGCS1, FKBP15, SRSF6, RBMX2, OXSR1, KIAA0930, AGFG1, HNRNPCL4, LYN, CALM2, NAA30, UHRF1, R3HDM1, ARFGAP2, SMARCA5, NUMB, BUD13, PARP1, PLRG1

Study: PMC5485630
